Disease: Ehlers-Danlos syndrome musculocontractural type 2
Species: Homo sapiens
Database: Alliance of Genome Resources disease annotations
Description: An Ehlers-Danlos syndrome that is characterized by progressive multisystem fragility-related manifestations, including joint dislocations and deformities; skin hyperextensibility, bruisability, and fragility, with recurrent large subcutaneous hematomas; cardiac valvular, respiratory, gastrointestinal, and ophthalmologic complications; and myopathy, featuring muscle hypoplasia, muscle weakness, and an abnormal muscle fiber pattern in histology in adulthood, resulting in gross motor developmental delay and that has material basis in homozygous mutation in the DSE gene on chromosome 6q22.
Identifier: DOID:0080737
Synonyms: DSE-RELATED CONDITION; EDSMC2
Parent terms: is a autosomal recessive disease; is a arthrogryposis multiplex congenita; is a clubfoot; is a Ehlers-Danlos syndrome; is a Adducted Thumbs Syndrome
Evidence codes: IAGP association of genotype and phenotype

Associated genes (1):
- DSE (dermatan sulfate epimerase): implicated, IAGP
